# SOAT1

Organism: Homo sapiens
Source: Harmonizome dataset Pathway Commons Protein-Protein Interactions
Set type: interacting protein
Association: protein-protein associations from low-throughput or high-throughput protein-protein interaction data
Measurement: association by data aggregation

sterol O-acyltransferase 1. The protein encoded by this gene belongs to the acyltransferase family. It is located in the endoplasmic reticulum, and catalyzes the formation of fatty acid-cholesterol esters. This gene has been implicated in the formation of beta-amyloid and atherosclerotic plaques by controlling the equilibrium between free cholesterol and cytoplasmic cholesteryl esters. Alternatively spliced transcript variants have been found for this gene. [provided by RefSeq, Nov 2011] (NCBI Entrez Gene Database, 6646)

Genes (6):
SLC25A10 UBIAD1 CANX ILF2 UBC TERF1

Link: http://www.ncbi.nlm.nih.gov/gene/6646
